Organism: Mus musculus
Source: miEAA, TransmiR Transcription factors precursor

microRNAs (217):
mmu-mir-101c mmu-mir-103-2 mmu-mir-107 mmu-mir-1192 mmu-mir-12180 mmu-mir-12185 mmu-mir-12191 mmu-mir-12192 mmu-mir-12197 mmu-mir-122 mmu-mir-12205 mmu-mir-126a mmu-mir-1291 mmu-mir-133a-1 mmu-mir-133a-2 mmu-mir-148a mmu-mir-151 mmu-mir-155 mmu-mir-1668 mmu-mir-1839 mmu-mir-1843a mmu-mir-1843b mmu-mir-185 mmu-mir-1892 mmu-mir-1893
mmu-mir-1894 mmu-mir-1903 mmu-mir-191 mmu-mir-192 mmu-mir-1929 mmu-mir-1930 mmu-mir-1933 mmu-mir-1934 mmu-mir-1938 mmu-mir-194-2 mmu-mir-1945 mmu-mir-1947 mmu-mir-1949 mmu-mir-1953 mmu-mir-1954 mmu-mir-1955 mmu-mir-1956 mmu-mir-1958 mmu-mir-1960 mmu-mir-1967 mmu-mir-1970c mmu-mir-1981 mmu-mir-1982 mmu-mir-199a-2 mmu-mir-1a-1
mmu-mir-1a-2 mmu-mir-1b mmu-mir-207 mmu-mir-208a mmu-mir-2139 mmu-mir-214 mmu-mir-218-1 mmu-mir-219a-2 mmu-mir-219b mmu-mir-21a mmu-mir-22 mmu-mir-23b mmu-mir-24-1 mmu-mir-26a-2 mmu-mir-27b mmu-mir-28a mmu-mir-290a mmu-mir-291a mmu-mir-291b mmu-mir-292a mmu-mir-293 mmu-mir-294 mmu-mir-295 mmu-mir-3057 mmu-mir-3058
mmu-mir-3060 mmu-mir-3064 mmu-mir-3067 mmu-mir-3069 mmu-mir-3075 mmu-mir-3076 mmu-mir-3077 mmu-mir-3083b mmu-mir-3084-1 mmu-mir-3084-2 mmu-mir-3091 mmu-mir-3092 mmu-mir-3094 mmu-mir-30c-1 mmu-mir-30e mmu-mir-3109 mmu-mir-320 mmu-mir-331 mmu-mir-335 mmu-mir-339 mmu-mir-345 mmu-mir-3473d mmu-mir-3473e mmu-mir-3473g mmu-mir-3535
mmu-mir-423 mmu-mir-425 mmu-mir-491 mmu-mir-497b mmu-mir-5104b mmu-mir-5113 mmu-mir-5114 mmu-mir-5121 mmu-mir-5122 mmu-mir-5123 mmu-mir-5130 mmu-mir-5131 mmu-mir-5133 mmu-mir-5136 mmu-mir-546 mmu-mir-5615-1 mmu-mir-5619 mmu-mir-5627 mmu-mir-5709 mmu-mir-5710 mmu-mir-6236 mmu-mir-6371 mmu-mir-6374 mmu-mir-6400 mmu-mir-6418
mmu-mir-677 mmu-mir-688 mmu-mir-6896 mmu-mir-6899 mmu-mir-6900 mmu-mir-6901 mmu-mir-6908 mmu-mir-6910 mmu-mir-6911 mmu-mir-6913 mmu-mir-6914 mmu-mir-6915 mmu-mir-6916 mmu-mir-692-3 mmu-mir-6920 mmu-mir-6921 mmu-mir-6922 mmu-mir-6925 mmu-mir-6926 mmu-mir-6928 mmu-mir-6930 mmu-mir-6935 mmu-mir-6945 mmu-mir-6950 mmu-mir-6951
mmu-mir-6959 mmu-mir-6963 mmu-mir-6964 mmu-mir-6972 mmu-mir-6976 mmu-mir-6978 mmu-mir-6979 mmu-mir-6986 mmu-mir-6993 mmu-mir-6996 mmu-mir-6997 mmu-mir-6998 mmu-mir-7009 mmu-mir-701 mmu-mir-7012 mmu-mir-7014 mmu-mir-7017 mmu-mir-7020 mmu-mir-7021 mmu-mir-7024 mmu-mir-7026 mmu-mir-7033 mmu-mir-7034 mmu-mir-7036a mmu-mir-704
mmu-mir-7041 mmu-mir-7043 mmu-mir-7051 mmu-mir-7054 mmu-mir-706 mmu-mir-7061 mmu-mir-7063 mmu-mir-7067 mmu-mir-7068 mmu-mir-7069 mmu-mir-7079 mmu-mir-7081 mmu-mir-7082 mmu-mir-7084 mmu-mir-7085 mmu-mir-709 mmu-mir-7090 mmu-mir-7116 mmu-mir-7117 mmu-mir-719 mmu-mir-7213 mmu-mir-7219 mmu-mir-7227 mmu-mir-744 mmu-mir-761
mmu-mir-7650 mmu-mir-7652 mmu-mir-7655 mmu-mir-7661 mmu-mir-7663 mmu-mir-7665 mmu-mir-7670 mmu-mir-7671 mmu-mir-7672 mmu-mir-7682 mmu-mir-7a-1 mmu-mir-8093 mmu-mir-8097 mmu-mir-8108 mmu-mir-8114 mmu-mir-8116 mmu-mir-9769

microRNA set: Gtf2b
